Relations of Homo sapiens RAC1 in MSigDB transcription factor motif sets, through Pathway Commons

RAC1 has its expression controlled by ELF1; ELK1; ETS2; IRF1; MIF; PAX4; ZIC2; ZIC3.